# decreased cellular S-adenosyl-L-cysteine level

Organism: Schizosaccharomyces pombe
Source: PomBase single-locus phenotype annotations

A cell phenotype observed in the vegetative growth phase of the life cycle in which the amount of S-adenosyl-L-cysteine measured in the cell is lower than normal.

Genes whose perturbation gives this phenotype (1):
- cwh43 (glycosylceramide biosynthesis protein): cwh43-G753R (amino_acid_mutation, Not assayed or wild type, Other) PMID:30072439

Identifier: FYPO:0006972
Synonyms: decreased cellular S-adenosyl-L-cysteine level during vegetative growth; decreased level of S-adenosyl-L-cysteine in cell; reduced cellular S-adenosyl-L-cysteine level
Parent terms: is a decreased level of substance in cell during vegetative growth
